establishment or maintenance of cell polarity
Mus musculus, miEAA, miRPathDB GO Biological process mature

microRNAs (1):
- mmu-miR-16-5p
